pyridoxal binding
Rattus norvegicus, Gene Ontology annotations

Binding to pyridoxal, 3-hydroxy-5-(hydroxymethyl)-2-methylpyridine-4-carbaldehyde, a form of vitamin B6.

Identifier: GO:0070280
Parent terms: is a cation binding; is a vitamin B6 binding
Aspect: molecular function
Evidence codes: IDA direct assay

Genes annotated directly (2):
- Pdxkl1 (pyridoxal kinase like 1): enables, IDA PMID:6255956
- Pdxk (pyridoxal kinase): enables, IDA PMID:6255956
